Organism: Homo sapiens
Source: Rat Genome Database disease ontology annotations
Evidence codes: IAGP association of genotype and phenotype

Genes annotated directly (1):
- TTC29 (tetratricopeptide repeat domain 29): IAGP from ClinVar; IAGP from OMIM; IAGP from ClinVar PMID:25741868

Disease: spermatogenic failure 42
A spermatogenic failure characterized by multiple morphologic abnormalities of the flagella resulting in severly impaired sperm progressive motility and infertility that has material basis in homozygous or compound heterozygous mutation in the TTC29 gene on chromosome 4q31.22.
Identifier: DOID:0111923
Synonyms: SPGF42
Parent terms: is a autosomal recessive disease; is a spermatogenic failure
